Organism: Homo sapiens
Source: Harmonizome dataset GeneRIF Biological Term Annotations
Set type: biological term
Association: gene-biological term associations from literature-supported statements describing functions of genes
Measurement: association by literature curation

Genes (7):
- CTCF (CCCTC-binding factor)
- TUBB7P (tubulin beta 7 pseudogene)
- LMNA (lamin A/C)
- EHMT1 (euchromatic histone lysine methyltransferase 1)
- CHL1 (cell adhesion molecule L1 like)
- TERF2IP (TERF2 interacting protein)
- ATRX (ATRX chromatin remodeler)

Gene list: subtelomeric
